microRNA set: GO0030838 positive regulation of actin filament polymerization
Species: Homo sapiens
Database: miEAA, miRWalk GO mature

microRNAs (59):
- hsa-let-7a-5p
- hsa-let-7g-5p
- hsa-miR-1-3p
- hsa-miR-100-5p
- hsa-miR-101-3p
- hsa-miR-103a-3p
- hsa-miR-122-5p
- hsa-miR-124-3p
- hsa-miR-125a-5p
- hsa-miR-128-3p
- hsa-miR-132-3p
- hsa-miR-138-5p
- hsa-miR-142-3p
- hsa-miR-144-3p
- hsa-miR-148b-3p
- hsa-miR-149-5p
- hsa-miR-155-5p
- hsa-miR-16-5p
- hsa-miR-17-5p
- hsa-miR-181a-5p
- hsa-miR-181b-5p
- hsa-miR-183-5p
- hsa-miR-18a-5p
- hsa-miR-192-5p
- hsa-miR-194-5p
- hsa-miR-205-5p
- hsa-miR-20a-5p
- hsa-miR-21-5p
- hsa-miR-218-5p
- hsa-miR-23b-3p
- hsa-miR-25-3p
- hsa-miR-26a-2-3p
- hsa-miR-26a-5p
- hsa-miR-302b-3p
- hsa-miR-30a-5p
- hsa-miR-30c-5p
- hsa-miR-31-3p
- hsa-miR-31-5p
- hsa-miR-335-5p
- hsa-miR-342-3p
- hsa-miR-34a-5p
- hsa-miR-372-3p
- hsa-miR-378a-3p
- hsa-miR-423-3p
- hsa-miR-4326
- hsa-miR-433-3p
- hsa-miR-455-3p
- hsa-miR-615-3p
- hsa-miR-652-3p
- hsa-miR-7-5p
- hsa-miR-744-5p
- hsa-miR-877-3p
- hsa-miR-92a-3p
- hsa-miR-92b-3p
- hsa-miR-93-5p
- hsa-miR-96-5p
- hsa-miR-99a-5p
- hsa-miR-99b-3p
- hsa-miR-99b-5p
